# DPYSL3

Organism: Homo sapiens
Source: miEAA, NPInter mature

microRNAs (38):
- hsa-miR-551b-3p
- hsa-miR-6884-5p
- hsa-miR-494-3p
- hsa-miR-29a-3p
- hsa-miR-1207-3p
- hsa-miR-211-5p
- hsa-miR-320c
- hsa-miR-670-3p
- hsa-miR-371a-3p
- hsa-miR-204-5p
- hsa-miR-485-3p
- hsa-miR-125a-3p
- hsa-miR-621
- hsa-miR-493-3p
- hsa-miR-345-5p
- hsa-miR-329-3p
- hsa-miR-885-3p
- hsa-miR-31-3p
- hsa-miR-29c-3p
- hsa-miR-3119
- hsa-miR-9-3p
- hsa-miR-195-3p
- hsa-miR-570-3p
- hsa-miR-107
- hsa-miR-4429
- hsa-miR-3188
- hsa-miR-320a-3p
- hsa-miR-2861
- hsa-miR-330-3p
- hsa-miR-320b
- hsa-miR-320d
- hsa-miR-890
- hsa-miR-2278
- hsa-miR-362-3p
- hsa-miR-16-2-3p
- hsa-miR-29b-2-5p
- hsa-miR-103a-2-5p
- hsa-miR-1304-5p
